Gene set: male germ cell nucleus (GO:0001673)
Species: Drosophila melanogaster
Database: FlyEnrichr library GO Cellular Component 2018
Set type: genes annotated to a Gene Ontology cellular component

Genes (13):
can Hira mia nht ord Phf7 Prosalpha3T Prosalpha6T Rpt3 sa Taf12L Trf2 wuho
